idiopathic interstitial pneumonia
Drosophila melanogaster, Alliance of Genome Resources disease annotations

A pneumonia located in the lung parenchyma of unknown cause.

Identifier: DOID:2797
Synonyms: diffuse idiopathic pulmonary fibrosis; idiopathic fibrosing alveolitis; idiopathic interstitial pneumonias
Parent terms: is a interstitial lung disease; is a pneumonia
Evidence codes: IEA electronic annotation

Associated genes (4):
- mTor (mechanistic Target of rapamycin): implicated via orthology, IEA based on MTOR (Hsa)
- Keap1 (Keap1): marker via orthology, IEA based on KEAP1 (Hsa)
- CtsL3 (Cathepsin L3): marker via orthology, IEA based on CTSS (Hsa)
- CtsL2 (Cathepsin L2): marker via orthology, IEA based on CTSS (Hsa)
